Elovl1
Mus musculus, miEAA, miRTarBase mature

microRNAs (6):
- mmu-miR-124-3p
- mmu-miR-1306-5p
- mmu-miR-188-5p
- mmu-miR-28a-5p
- mmu-miR-665-3p
- mmu-miR-708-5p
